BIOCARTA_ERK_PATHWAY
Homo sapiens, MSigDB C2, Enrichment Map gene sets

Genes (22):
- DPM2 (dolichyl-phosphate mannosyltransferase subunit 2, regulatory)
- EGFR (epidermal growth factor receptor)
- GNAS (GNAS complex locus)
- GRB2 (growth factor receptor bound protein 2)
- HRAS (HRas proto-oncogene, GTPase)
- IGF1R (insulin like growth factor 1 receptor)
- ITGB1 (integrin subunit beta 1)
- MAP2K1 (mitogen-activated protein kinase kinase 1)
- MAP2K2 (mitogen-activated protein kinase kinase 2)
- MAPK1 (mitogen-activated protein kinase 1)
- MAPK3 (mitogen-activated protein kinase 3)
- MYC (MYC proto-oncogene, bHLH transcription factor)
- NGF (nerve growth factor)
- NGFR (nerve growth factor receptor)
- PDGFRA (platelet derived growth factor receptor alpha)
- PPP2CA (protein phosphatase 2 catalytic subunit alpha)
- RAF1 (Raf-1 proto-oncogene, serine/threonine kinase)
- RPS6KA1 (ribosomal protein S6 kinase A1)
- RPS6KA5 (ribosomal protein S6 kinase A5)
- SHC1 (SHC adaptor protein 1)
- SOS1 (SOS Ras/Rac guanine nucleotide exchange factor 1)
- STAT3 (signal transducer and activator of transcription 3)
